Organism: Bos taurus
Source: Gene Ontology annotations
Aspect: biological process
Evidence codes: IBA biological aspect of ancestor; IEA electronic annotation; ISS sequence or structural similarity

Genes annotated directly (4):
- ACE (angiotensin I converting enzyme): involved in, IEA
- BACE1 (beta-secretase 1): acts upstream of or within, ISS | involved in, ISS; IBA
- IDE (insulin degrading enzyme): involved in, IEA; ISS; IBA
- MME (membrane metalloendopeptidase): involved in, ISS

Further genes annotated to more specific terms (13):
LRP1 LOC518526 CD36 PSEN2 APH1A APH1B PSEN1 LDLR APOA1 ABCA7 TREM2 LRP4 PSENEN

GO term: amyloid-beta metabolic process
The chemical reactions and pathways involving amyloid-beta, a glycoprotein associated with Alzheimer's disease, and its precursor, amyloid precursor protein (APP).
Identifier: GO:0050435
Synonyms: amyloid-beta metabolism; beta-amyloid metabolic process; beta-amyloid metabolism
Parent terms: is a metabolic process
Child terms with annotated genes: amyloid-beta formation (7); amyloid-beta clearance by cellular catabolic process (8)
